Organism: Mus musculus
Source: Enrichr library JASPAR PWM Mouse 2025
Set type: genes with a predicted binding motif of a transcription factor near the promoter
Resource: https://jaspar.elixir.no/

Genes (1630):
Aadac, Aadacl2, Aadacl4, Aars1, Aars2, Aasdh, Abcb1b, Abcb5, Abcc12, Abcc3, Abhd13, Abhd4, Acaca, Acadl, Ace2, Ackr4, Acot9, ACSM2B, Acsm3, Actbl2, Actr8, Adam20, Adam28, Adam7, Adamts16,
Adamts17, Adamts9, Adar, Adarb2, Adck1, Adcy8, Add3, Adgb, Adgrf3, Adgrf5, Adgrg4, Adh7, Adprhl1, Adra2a, Aff4, Afm, Afmid, Agbl3, Agbl4, Agmo, Agr2, Ahcyl2, Akap17a, Akap4, Akr1b1,
Akr1b10, Akr1e1, Alas2, Aldh7a1, Alg13, Alkbh1, Alyref, Amigo1, Angptl1, Angptl3, Ankhd1, Ankle1, Ankle2, Ankrd37, Ankrd40, Ankrd40cl, Ankrd44, Anks4b, Anp32a, Anxa10, Anxa3, Aoah, Ap4s1, Apbb1ip, Apcs,
Apobec2, Apol7a, Apool, Appl2, Aqp4, Arap1, Arap2, Arhgap29, Arhgap36, Arid5a, Arl11, Arl13a, Arl13b, Armcx3, Arpc1b, Arrdc3, Artn, Asb12, Asb18, Asb4, Asb8, Ascl3, Ash2l, Asns, Aspn,
Astl, Asxl2, Asz1, Atad2b, Atat1, Atf6b, Atoh7, Atp11b, Atp11c, Atp13a4, Atp5f1a, Atp5if1, Atp6ap2, Atp6v0d2, Atp7b, Atxn2, Aurkb, Aven, Avpr1a, Awat2, B3glct, Bag4, Barhl1, Bcl11b, Bcl2a1a,
Bcl2l15, Bclaf3, Bco2, Bhlhe41, Birc6, Bmp6, Bms1, Bmx, Borcs8, Bpifb6, Bpnt1, Brd3, Brd9, Bri3bp, Brpf3, Btla, BTN3A1, Bub3, C1ql2, C1s1, C4bp, C8a, Cabin1, Cables1, Cacna1d,
Calhm5, Calm1, Capsl, Capza1, Capza2, Cpb1, Casp1, Casp12, Catsperb, Catspere1, Catsperh, Cbr1, Cby2, Ccdc107, Ccdc125, Ccdc172, Ccdc201, Ccdc59, Ccdc6, Ccdc73, Ccdc89, CCL21, CCL23, Ccl28, Ccn6,
Ccnb1, Ccnb3, Ccnc, Ccnd1, Ccng2, Ccnh, Ccnt1, Ccr3, Cd163, Cd200r1, Cd24a, Cd28, Cd40lg, Cd55, Cdc25a, Cdc25c, Cdc5l, Cdca5, Cdh10, Cdh12, Cdh9, Cdin1, Cdk20, Cdk2ap2, Cdkal1,
Cdkn3, Cenpl, Cenpw, Cep128, Cep295, Cep57, Cep70, Cerkl, Cers2, Cers3, Cers6, Cert1, Ces1g, CES2, Cfap210, Cfap58, Chaf1a, Chchd2l2, Chchd4, Chct1, Chd7, Chd9, Chga, Chia1, Chrm2,
Chrna5, Chrng, Clcn7, Cldn10, Cldn12, CLDN34, Clec10a, Clec12a, Clec16a, Clec1a, Clec2d, CLEC4C, Clec9a, Clhc1, Clint1, Clip4, Clk4, Clrn1, Clxn, Cmc4, Cnbd2, Cnga1, Cnga3, Cnpy2, Cnrip1,
CNTNAP3C, Coasy, Cog7, Col16a1, Col1a2, Col25a1, Col5a2, Commd3, Copa, Copb1, Cops3, Coq3, Corin, Cox7a2l, Cox7b2, Cpa2, Cpsf7, Cpvl, Cpxcr1, Cripto, Crisp2, Crisp3, Crispld1, Cryba1, Crygc,
Csf3r, Csmd3, Csn1s1, Csrnp3, Cst3, Csta1, Cstf2t, CTAGE9, Ctbs, Ctla4, Ctnnb1, Ctr9, Ctso, Ctxn2, Cubn, Cul2, Cwc22, Cwf19l2, Cxcl10, Cxcl5, Cyb5a, Cyb5r1, Cyfip1, Cylc1, Cylc2,
CYP2A7, CYP3A5, CYP4F12, CYP4F2, Cyp4v3, Cysltr1, D130043K22Rik, Daam1, Dad1, Dars2, Dbr1, DCAF8L1, Dck, Dclk2, Dcn, Dcph1, Dcun1d1, Ddi1, Ddi2, Ddx3y, Ddx46, Ddx59, Defa6, DEFB105B, DEFB107A,
DEFB110, DEFB113, DEFB116, DEFB124, Derl1, Desi2, Dhrs7c, Dhrs9, Dhx29, Dhx34, Dipk1b, Dixdc1, Dkk4, Dlc1, Dmac2, Dmd, Dmtf1, Dnaaf10, Dnaaf19, Dnaaf3, DNAH7, Dnai3, Dnph1, Dnttip2, Dot1l,
Dpep2, Dpy19l3, Dpy30, Drc8, Drgx, Drosha, Dscam, Dsg1a, Dsg3, Dsg4, Dspp, Dtd1, Dthd1, Dym, Dync2li1, E2f2, E2f5, Ear3, Ecrg4, Ect2l, Ednrb, Eef1akmt1, Efcab5, Efemp2, Eftud2,
Eif1ax, Eif1b, EIF3CL, Eif3f, Eif3m, Eif4a2, Ell2, Elmo2, Eml6, Enam, Endov, Enkur, Enpp3, Enpp5, Entpd4, Eomes, Epc2, Epcip, Epgn, Epha3, Ephx4, Eps15, Ercc2, Eri2, Erlec1,
Ermap, Ermn, Esr1, Evi2a, Evi5, Exoc2, Ext2, Eya1, Ezr, F13b, F9, Fabp2, Fabp5, Fabp7, Fabp9, Faim, Fam124a, Fam131a, Fam168b, Fam170a, Fam171b, Fam177a, Fam228b, Fam240b, FAM9B,
Fan1, Fanci, Far2, Fbf1, Fbln7, Fbn1, Fbxo34, Fbxo43, Fbxw10, Fbxw2, Fbxw20, Fcer2a, Fcgrt, Fcrl1, Fer1l5, Fetub, Fezf2, Fgb, Fgf10, Fgf5, Fgfr1, Filip1, Filip1l, Fkbp9, Flii,
Flt4, FMC1-LUC7L2, Fmo4, Fmr1nb, Fn3krp, Foxc2, Foxn3, Fpgt, FPGT-TNNI3K, Fpr1, Fpr2, Frat1, Frmpd4, Fry, Fstl5, Ftsj1, Fuca1, FXYD6-FXYD2, Gabrg1, Gabrr1, Gabrr3, Gal3st3, Galnt5, Gapdh, Gapvd1,
Gas7, Gatad2b, Gbp2, Gbp6, Gemin8, Gfral, Gja1, Glipr1, Glipr1l1, Cycs, Gm14569, Gmnc, Gmpr2, Gmps, Gnas, Gnat3, Gne, GNG5B, Gon7, Gosr1, Gp2, Gp5, Gpatch2, Gpm6a, Gpr12,
Gpr141, Gpr18, Gpr22, Gpr75, GPR75-ASB3, Gpr85, Gpr87, Gpx1, Gpx6, Gramd2b, Grem2, Grid2, Grm5, Grxcr2, Gsc, Gsdmc, Gse1, Gspt2, Gstz1, Gtf2a2, Gtf2e2, GTF2H2C, Gtf3c3, Gtf3c6, Gtpbp1,
Gtpbp10, Gucy2d, Gsr, Gxylt1, Gzf1, Gzmb, H2al3, H2bc13, H2bc4, H3Y2, H4C15, Hand2, Hao1, Haus1, Haus3, Haus5, Havcr1, HBE1, Hbs1l, Hc, Hcfc1r1, Hexa, Hey1, Hif1an, Hinfp,
Hipk4, Hjurp, HLA-DOB, Hmg20a, Hmgcll1, Hmmr, Hook3, Hormad2, Hoxb4, Hoxb7, Hoxc6, Hpgd, Hprt1, Hrnr, Hsbp1l1, Hsd17b4, Hsd3b1, Hspa12b, Hspa9, Hspe1, Hus1, Huwe1, Iapp, Ibsp, Ica1l,
Id2, Idh1, Idi1, Idi2, Ifi211, Ifi44l, Ifna7, Ifnb1, Ifrd1, Ift57, Ift81, Iho1, Il13ra2, Il17f, Il18, Il18rap, Il1r1, Il1rap, Il1rapl2, Il1rl2, Il21, Il7r, Immt, Imp4, Inhca,
INS, Insig2, Ipo7, Iqcb1, Iqcg, Irak1bp1, ISOC2, Itch, Itga1, Itga10, Itgbl1, Itih1, Itih2, Itm2c, Jagn1, Jpt2, Kank3, Kansl1, Kat2b, Kcnab1, Kcne1, Kcnh8, Kcnj13, Kcnj8, Kcns1,
Kctd5, Kdm4c, Kera, KIAA0408, KIAA1614, Kidins220, Kif14, Kif3c, Kif4-ps, Kifap3, Kifc3, Klhl24, Klhl32, Klhl41, Klhl8, Klk1, Klkb1, Klrb1, Klrc1, Klrk1, Knl1, Knstrn, Krt222, Krt28, Krt32,
Krt33a, Krt39, KRTAP10-11, KRTAP13-2, KRTAP13-3, Krtap27-1, Krtap3-1, Krtap3-3, KRTAP4-12, KRTAP4-3, KRTAP4-5, KRTAP5-11, Ksr2, Kti12, Ktn1, L3mbtl1, L3mbtl4, Lama2, Lamtor4, Lap3, Larp1, Larp7, Lbx1, Lce1m, Lcn8,
Ldlr, Leng8, Leprot, Lgr4, Lig4, Lin7a, Lipf, Lipi, Lipm, Lipt1, Lipt2, Lmbrd2, Lmnb1, Lnx1, LOC112694756, LPA, Lpar4, Lpar6, Lpin2, Lpl, Lrch3, Lrguk, Lrif1, Lrig3, Lrrc10,
Lrrc19, Lrrc39, Lrrc3b, Lrrc47, Lrrfip2, Lrriq1, Lrriq3, Lsm1, Lsm14a, Ly6l, LY6S, Lyg1, Lyg2, Lypd3, Lypla1, Lyplal1, Lyrm2, Lyrm7, Lztfl1, M1ap, Mab21l1, Mab21l2, Macc1, Mad1l1, Magea10,
Mageb16, Mageb18, Mageb5, Mageb6-ps, MAGEC3, Magel2, Maip1, Manbal, Map7d3, Map9, Mapk1ip1l, Mapre1, Mapre2, Mars2, Mat2a, Matcap2, Mbd1, MBD3L5, Mbl2, Mbnl1, Mc2r, Mcm10, Mcm3, Mcts1, Med11,
Med12, Med19, Med24, Med27, Med30, Medag, Mef2c, Mest, Metap1, Mettl17, Mettl24, Mettl3, Mettl9, Mfsd12, Mindy4b-ps, Miox, Mipep, Mknk1, Mlip, Mlkl, Mmp12, Mmp13, Mmp27, Mmrn1, Morc3,
Mpc1, Mpg, Mphosph8, Mplkip, Mpo, Mpz, Mrgprx1, Mrpl1, Mrpl13, Mrpl15, Mrpl16, Mrpl35, Mrpl40, Mrpl9, Mrps18a, Mrps21, Mrps24, Mrps31, Mrps35, Ms4a5, MS4A6A, Msantd5, Mstn, Msx2, Mtarc2,
Mtdh, Mterf2, Mtfr2, Mtrex, Mttp, Muc15, Muc19, Mug2, Mul1, Mycbp, Mycl, Myef2, Myf5, Myh7b, Myog, Myrfl, N4bp2, Napg, Napsa, Nav2, Nbdy, Ncam1, Nckap1l, Ncstn, Ndn,
Ndnf, Ndst3, Ndst4, Ndufa11, Ndufaf1, Ndufb11, Ndufs7, Nedd9, Nek3, Nemp2, Neu3, Neu4, Neurod1, Neurog2, Nfib, Nfu1, Nhlh2, Nif3l1, Nipsnap3a, Nkx3-1, Nlgn1, Nlrp4e, Nlrp9b, Nme5, Nme7,
Nms, Nobox, Noto, Nox4, Npr2, Npvf, Nr6a1, Nrn1, Nrsn1, Nt5m, Ntm, Nudt1, Nup160, Nwd2, Nxf1, Nxt1, Nxt2, Nyap2, Oas1b, Ociad2, Odad2, Odam, Ogfrl1, Ogn, Olah,
Olfm3, Olr1, Oprk1, Or10a3, Or10a4, OR10AG1, Or10c1, Or10d3, Or10g3, Or10g6, Or10g9, OR10H2, OR10H3, OR10K1, Or10q1, Or10v1, Or10w1, Or10x1, Or10z1, Or11g2, Or11h4, Or11h7, OR12D3, Or13c3, OR13C8,
Or13d1, Or13g1, OR13H1, OR14A2, OR14C36, Or1b1, Or1j1, Or1j4, Or1n1, Or2a12, Or2a14, OR2A4, Or2ag2, OR2AJ1, OR2AK2, OR2AP1, Or2d3, Or2f2, Or2h1, OR2J2, Or2l13, OR2L8, Or2t1, OR2T5, Or2t6,
OR2T7, OR2T8, Or2v2, Or2w1, Or2y1, Or3a1, Or4a15, OR4A16, Or4a47, Or4b1, Or4c11, Or4c12, Or4c15, OR4C16, OR4C45, OR4C46, Or4d10, Or4d2, Or4d5, Or4e1, Or4f15, Or4f17, OR4F29, Or4f6, Or4k15,
Or4k2, Or4k5, Or4l1, Or4p4, Or4s2, OR4X2, Or51a7, Or51b6, OR51C1, Or51e2, Or51f1, Or51f2, Or51i1, Or51q1, OR51V1, Or52a5, Or52b4, Or52e2, OR52E6, Or52n2, Or52n4, Or52n5, Or52r1, Or52w1, Or56a3,
Or56a4, Or56b1, Or56b2, OR56B4, OR5AC2, Or5al1, Or5an1, Or5ar1, Or5b12, OR5B2, Or5b21, Or5b3, Or5d14, Or5d16, Or5d18, Or5d3, OR5F1, OR5H15, Or5i1, OR5J2, OR5K2, Or5k3, OR5K4, OR5L1, OR5M1,
Or5m11, Or5m3, Or5m8, Or5m9, OR5P2, OR5T2, OR5T3, Or5v1, OR5W2, Or6c1, Or6c2, Or6c3, Or6c65, Or6c68, Or6c70, Or6c74, Or6c75, Or6c76, Or6f1, Or6k2, Or6n2, Or6x1, OR7A17, OR7D4, OR7E24,
OR7G1, OR7G2, Or8a1, Or8b12, Or8b3, Or8b8, Or8d1, Or8d2, OR8G3, OR8G5, OR8H3, Or8i2, Or8j3, Or8k3, OR8K5, OR8U1, Or8u3, Or9a2, Or9g4, OR9G9, Or9i1, Or9k2, Or9q1, Or9q2, Orc5,
Ormdl2, Otub2, Pabpc4, Pacsin2, Pacsin3, Palld, Pank3, Pard3, Pbk, Pcdha10, Pcdha11, Pcdha3, Pcdha4, Pcdha5, Pcdha9, Pcdhac1, Pcdhb1, Pcdhb12, Pcdhb3, Pcdhb4, Pcdhb5, Pcdhga11, Pcdhga12, Pcdhga4, Pcdhga5,
Pcdhga7, Pcdhgb1, Pcdhgb5, Pclaf, Pctp, Pcyt1b, Pde4d, Pdgfrl, Pdhx, Pdlim3, Pdss1, Peli2, Pfkm, Pfn4, Pgap1, Phf10, Phf11, Phospho2, Phox2b, Phyhipl, Pi15, Pi4k2a, Pigk, Pigt, Pik3c2g,
Pik3c3, Pik3cg, Pikfyve, Pirt, Pkd2l2, Pkig, Pla2g4c, Plau, Plcxd3, Pld6, Plpp3, Plppr2, Pls1, Plscr1, Plscr4, Plscr5, Plxdc2, Plxna2, Pm20d1, Pmch, Pmel, Pmpcb, Pnma5, Pno1, Pnpla8,
Pold2, Pole2, Poln, Polr1e, Polr3b, Pon2, Pop5, Pot1a, Potefam1, Pou3f4, Ppid, Ppp1cb, Ppp1r15b, Ppp1r1c, PPP1R2B, Ppp1r36, Ppt1, PRAMEF7, Prdm14, Prdx5, Prim1, Prkab1, Prkcq, Prl, Prmt2,
Prmt9, Prom1, Prpf40b, Prpf8, Prr11, PRR23B, Prss2, Prtg, Psd3, Pskh1, Psma8, Psmb7, Psmc1, Psmd11, Psmd14, Psme4, Pstpip2, Ptgs1, Pth2r, Ptk6, Ptp4a1, Ptprq, Ptprr, Pum2, Pmp22, Pxmp2,
Pxt1, Pzp2, Qpct, Qrfpr, Rab18, Rab39b, Rad18, Rad51ap2, Rad51b, Radx, Raet1e, Rag2, Rasl11a, Raver2, Rb1cc1, Rbbp5, Rbbp6, Rbm12b1, Rbm22, Rbm24, Rbm42, Rbmx, Rbmxl1, RBMY1D, Rbsn,
Rcan2, Rcbtb2, Rcc1, Rdh12, Rdh16, Rdm1, Recql5, REG1B, Rexo5, RFPL4AL1, Rfxank, Rgs18, Rgs6, Rhag, Rhbdd1, Rhbdd2, Rhbdf2, Rhog, Rimkla, Riok2, Rln1, Rmdn2, Rmi2, Rmnd1, Rnaseh2b,
RNASET2, RNF113A, Rnf121, Rnf144b, Rnf150, Rnf17, Rnf212, Rnf24, Rnf25, Rnf7, Rnft2, Robo2, Robo3, Rorc, Ros1, Rp1l1, Rpap1, Rpap2, Rpl22l1, Rpl27, Rpl28, Rpl34, Rpl36al, Rpl37, Rplp1,
Rpp40, Rpsa, Rptn, Rxfp1, S100a3, S100a9, S100g, S1pr1, Sap30bp, Sarnp, Sass6, Satl1, Saysd1, Cd36, Scart1, Scfd1, Scg2, Schip1, Scn11a, Scrn1, Scrn2, Sdcbp, Sec14l2, Sec16b, Sec23a,
Secisbp2l, Sele, Selenop, Sem1, Sema3a, Sema3e, Senp2, Senp5, Septin11, SERPINA3, Serpinb12, Serpinb2, SERPINB3, Serpinb6a, Serpinb7, Serpinb9, Sf3b4, Sf3b5, Sfmbt2, Sft2d1, SFTPA2, Sgcg, Sgcz, Sgk1, Sh2d1b1,
Sh3d19, Siah3, Siglecl1, Sirpb1a, Ska2, Slc10a2, Slc12a6, Slc13a1, Slc14a2, Slc17a3, Slc17a4, Slc17a6, Slc1a1, Slc22a16, Slc22a8, SLC22A9, Slc25a31, Slc25a46, Slc26a3, Slc28a1, Slc28a2, Slc30a9, Slc35f6, Slc35g1, Slc38a1,
Slc39a12, Slc4a10, Slc4a1ap, Slc67a2, Slc6a2, Slc6a20b, Slc6a9, SLCO1A2, SLCO1B1, SLCO6A1, SLFN12L, Smarcad1, Smim14, Smim40, Smim9, Smox, Sncaip, Snrnp27, Snrpb2, Snw1, Snx2, Snx9, Soat1, Socs6, Sostdc1,
Sp8, Spag6, Spam1, Spata13, Spata17, SPATA31F1, Spata46, Spata9, Spats2l, Spcs2, Spcs3, SPDYE21, SPIN2B, Spink14, Spink8, Spire1, Spmip1, Spmip11, Spmip5, Spop, Spring1, Sptssb, Sqle, Srgap1, Srp54a,
Ssbp1, Ssbp3, Ssr2, SSX4B, ST20-MTHFS, St3gal3, St6gal2, Stap1, STEAP1B, Stil, Stk36, Strit1, Stt3a, Stx7, Stx8, Stxbp3, Styx, Sub1, Sucla2, Suclg1, Sufu, Sult1b1, Sult2a1, Sycp3, Syt16,
Sytl5, Taar2, Taar5, TAAR8, Tac4, Tada2a, Taf1b, Taf7, Tal2, Tamm41, TAS2R1, TAS2R10, TAS2R13, TAS2R14, Tas2r142-ps5, Tas2r146-ps1, TAS2R4, Tbc1d1, Tbc1d20, Tceal6, Tcerg1, Tcf20, Tchhl1, TCL1B, TCP11X1,
Tdo2, Tecta, Telo2, Tenm4, Polk, Tes, Tesk2, Tex13d, Tex15, Tex28, Tex47, Tfap2b, Tfeb, Tfpi2, Tgm4, Tgm7, Thap1, Themis, Timm10, Timm17a, Timm21, Tinagl1, Tipin, Tirap, Tk1,
Tlr1, Tlr3, Tlr4, Tlr6, Tm4sf4, Tmc1, Tmcc3, Tmem167, Tmem182, Tmem19, Tmem207, Tmem213, Tmem225, Tmem232, Tmem243, Tmem258, Tmem260, Tmem35b, Tmem45a, Tmem62, Tmem81, Tmprss11a, Tmprss11d, Tmprss11e, Tmprss11f,
Tmprss5, Tmtc3, Tmub2, Tmx2, Tnfaip6, Tnfsf13b, Tnfsf14, Tnfsf15, Tnk2, Tnrc6a, Tor1aip2, Tpbg, Tpp2, Tprg1, Tram1l1, Trappc5, Trat1, Trdmt1, Trdn, TRIM22, Trim24, Trim26, Trim43b, Trim5, Trim52,
TRIM6-TRIM34, Trim60, Trim61, Trim7, Triml2, Trip13, Triqk, Trmt10c, Trnt1, Trp53bp1, Trp53rkb, Trpc5os, Trpm8, Tsc1, Tsen15, Tshb, Tshr, Tspan1, Tspyl4, Ttc23, Ttc23l, Ttc29, Ttc32, Ttll1, Ttpa,
Ttyh2, Tubgcp5, Tufm, Txnrd3, Ube2a, Ube2e3, Ube2k, Ubl4a, Ubxn4, Uchl3, Ucma, Ufc1, UGT1A3, Ugt1a6a, Ugt1a7c, Ugt2a2, Upk1b, Uqcrc1, Ush2a, Usp2, Usp25, Usp44, Uxt, Vamp4, Vangl2,
Vapb, Vegfd, Veph1, Vma21, Vma22, VN1R4, VN1R5, Vpreb1a, Vps13b, Vps33b, Vps41, Vps45, Vwa3b, Vwa8, Vwf, Vxn, Wdr20, Wdr38, Wdr44, Wdr74, Wee2, Wipf2, Xbp1, Xirp2, XNDC1N,
Xpo6, Xrcc4, Yeats2, Yipf4, Ythdc1, Zar1l, Zbbx, Zbtb11, Zbtb25, Zc3h6, Zc3hc1, Zcchc13, Zcchc9, Zcwpw2, Zdhhc1, Zdhhc18, Zfand6, Zfhx4, Zfp2, Zfp212, Zfp217, Zfp329, Zfp354c, Zfp42, Zfp426,
Zfp462, Zfp474, Zfp536, Zfp57, Zfp652, Zfp775, Zfpl1, Zkscan1, Zkscan7, Zkscan8, Zmat2, Zmpste24, ZNF180, ZNF213, ZNF233, ZNF25, ZNF317, ZNF34, ZNF397, ZNF429, ZNF648, ZNF724, ZNF780A, ZNF845, ZNF892,
Zranb1, Zscan12, Zscan25, Zscan5b

Gene list: ARX
